# lytic vacuole

Organism: Arabidopsis thaliana
Source: Gene Ontology annotations
Aspect: cellular component
Evidence codes: IBA biological aspect of ancestor; IDA direct assay; IEA electronic annotation

A vacuole that is maintained at an acidic pH and which contains degradative enzymes, including a wide variety of acid hydrolases.

Genes annotated directly (7):
- AT2G21430 (Papain family cysteine protease): located in, IDA PMID:18708476; IEA
- AT2G32760 (UV radiation resistance-associated protein): is active in, IBA
- AT2G45990 (ribosomal RNA small subunit methyltransferase G): is active in, IBA
- AT4G16190 (Papain family cysteine protease): located in, IDA PMID:18708476; IEA
- EIR1 (Auxin efflux carrier family protein): located in, IDA PMID:19004783
- GAMMA-VPE (gamma vacuolar processing enzyme): located in, IDA PMID:10417725; IEA
- RD19 (Papain family cysteine protease): located in, IDA PMID:18708476; IEA

Genes annotated directly: located in, IEA (7):
AT2G16510, AT3G54940, AT5G40670, AVA-P1, AVA-P2, AVA-P4, VHA-C3

Further genes annotated to more specific terms (18):
FIP1 PDIL1-1 GILT ARLA1D AT1G29800 AT4G01040 ARLA1B ARLA1C GUS2 AT5G64500 AT5G65687 GUS1 AT2G39170 GUS3 SAG12 AT2G20790 FCLY ARLA1A

Identifier: GO:0000323
Parent terms: is a vacuole
Child terms with annotated genes: lytic vacuole within protein storage vacuole (1); lysosome (17); senescence-associated vacuole (1); lytic vacuole membrane (12)
